Organism: Homo sapiens
Source: DisGeNET, all sources
Class: Finding

Score 0.3 or more (10):
IFNGR1, TLR2, CISH, SP110, IFNG, CCL2, SLC11A1, CD209, TIRAP, IRGM

Disease: MYCOBACTERIUM TUBERCULOSIS, SUSCEPTIBILITY TO (finding)
UMLS: C1834752
